microRNA set: regulation of response to endoplasmic reticulum stress
Species: Mus musculus
Database: miEAA, miRPathDB GO Biological process mature

microRNAs (1):
- mmu-miR-33-5p
